# granulocyte colony-stimulating factor receptor activity

Organism: Mus musculus
Source: Gene Ontology annotations
Aspect: molecular function
Evidence codes: IDA direct assay

Combining with granulocyte colony-stimulating factor (G-CSF) and transmitting the signal from one side of the membrane to the other to initiate a change in cell activity.

Genes annotated directly (1):
- Csf2ra (colony stimulating factor 2 receptor, alpha, low-affinity (granulocyte-macrophage)): enables, IDA PMID:17694571

Identifier: GO:0004902
Synonyms: G-CSF receptor activity; granulocyte colony stimulating factor receptor activity
Parent terms: is a cytokine receptor activity
